Organism: Homo sapiens
Source: Enrichr library PFOCR Pathways 2023
Set type: genes read from a pathway figure of a published paper
Resource: https://pfocr.wikipathways.org/

Genes (11):
- DPYS (dihydropyrimidinase)
- DTYMK (deoxythymidylate kinase)
- DUT (deoxyuridine triphosphatase)
- FH (fumarate hydratase)
- FLNB (filamin B)
- FPGS (folylpolyglutamate synthase)
- GGH (gamma-glutamyl hydrolase)
- REN (renin)
- REN1
- RRM2 (ribonucleotide reductase regulatory subunit M2)
- TH (tyrosine hydroxylase)

Gene set: PMC6008965 F2
Study: PMC6008965
